# absent vestibular hair bundle shaft connectors

Organism: Mus musculus
Source: Mouse Genome Informatics, Mammalian Phenotype annotations of single-gene genotypes

absence of the inter-stereocilial links that connect the shafts of neighboring stereocilia in vestibular hair bundles

Genes whose perturbation gives this phenotype (1):
- Ptprq (protein tyrosine phosphatase receptor type Q): Ptprq<tm1Bow>/Ptprq<tm1Bow> PMID:14534255; Ptprq<tm2Bow>/Ptprq<tm2Bow> PMID:14534255

Identifier: MP:0004585
Parent terms: is a abnormal vestibular hair bundle shaft connectors
